# Prostate_Zhang06_128genes

Organism: Homo sapiens
Source: GeneSigDB
Tissue: Prostate
Study organism: Human
Platform: Custom cDNA Array
Source paper: PMID 16707426, SuppTable21

Supplementary Table 2. Genes with Altered Expression in Cleaved vs. Native Antithrombin-Treated HUVECs 

Genes (124):
AGAP2, AGRN, AL109749.1, APC, APLN, APOA1, APOC1, ARHGAP35, BGN, CAND1, CASP3, CDC16, CDCA3, CDCA5, CDH24, CDK2, CDK20, CDK2AP1, CDK5, CDKL5, CDKN1A, CIDEB, COMT, COX7A2, CPNE5,
CYP11B1, CYP3A7, DDX6, DEGS1, DNM2, DSTN, DYNC1LI2, EGR1, EIF3A, EIF4A3, ELK1, ENPP7, FAP, FCER1G, FCGR2B, FCRL4, FGA, FGF20, FGL1, FGL2, G3BP1, GARIN1B, GPR143, H2BC21, H3C10,
HEXB, HEYL, HIPK2, HP, HSPG2, IER3, IGFBP1, IGLL1, IL32, KAT2B, KPNB1, LAMA5, LYZL6, MAP3K14, MAP3K8, MAPK3, MARCHF7, MED28, MIB2, MLANA, NDUFA11, NDUFS8, NFKBIE, NIN, NPEPL1,
NRP2, NUDT14, NUMA1, OS9, PARVB, PCSK2, PDE2A, PDHA1, PER3, PEX2, PFKFB3, PGK1, PGM2, PIK3R1, PLA2R1, PLTP, PMVK, POU5F1, PPFIA1, PPP2R5C, PRG4, PRH1, PRKACA, PRKAR1A, PTPN2,
PVR, PWP1, PZP, RRAD, SDC1, SDC3, SFPQ, SGK2, SIPA1L2, SLA, SPDEF, STAT2, STAT3, STAT6, STK24, SZRD1, TCF4, TIMP1, TIMP2, TIMP3, TMPRSS13, TNFRSF12A, TP53I11, VTN
